# gdf15

Organism: Homo sapiens
Source: Harmonizome dataset GeneRIF Biological Term Annotations
Set type: biological term
Association: gene-biological term associations from literature-supported statements describing functions of genes
Measurement: association by literature curation

growth differentiation factor 15. Bone morphogenetic proteins (e.g., BMP9; MIM 605120) are members of the transforming growth factor-beta (see TGFB1; MIM 190180) superfamily and regulate tissue differentiation and maintenance. They are synthesized as precursor molecules that are processed at a dibasic cleavage site to release C-terminal domains containing a characteristic motif of 7 conserved cysteines in the mature protein.[supplied by OMIM, Oct 2009] (NCBI Entrez Gene Database, 9518)

Genes (25):
- GDF15 (growth differentiation factor 15)
- AKT1 (AKT serine/threonine kinase 1)
- PAPPA (pappalysin 1)
- IL6 (interleukin 6)
- MMP26 (matrix metallopeptidase 26)
- MMP14 (matrix metallopeptidase 14)
- HRH2 (histamine receptor H2)
- ABCA1 (ATP binding cassette subfamily A member 1)
- CCN2 (cellular communication network factor 2)
- STC2 (stanniocalcin 2)
- HSPA2 (heat shock protein family A (Hsp70) member 2)
- MTOR (mechanistic target of rapamycin kinase)
- NEWENTRY
- HAMP (hepcidin antimicrobial peptide)
- HIF1A (hypoxia inducible factor 1 subunit alpha)
- AREG (amphiregulin)
- TP53 (tumor protein p53)
- TGFBR2 (transforming growth factor beta receptor 2)
- SLC40A1 (solute carrier family 40 member 1)
- TMEFF2 (transmembrane protein with EGF like and two follistatin like domains 2)
- VIM (vimentin)
- KCNB1 (potassium voltage-gated channel subfamily B member 1)
- SIX1 (SIX homeobox 1)
- TWSG1 (twisted gastrulation BMP signaling modulator 1)
- EGFR (epidermal growth factor receptor)
